Disease: MOTOR NEURON ATROPHY
Species: Rattus norvegicus
Database: Rat Genome Database disease ontology annotations
Description: Wasting and degeneration of motor neurons causing retrogressive impairment of function or destruction of the cells that innervate an effector (muscle or glandular) tissue.
Identifier: DOID:9001897
Synonyms: loss of motor neurons; motoneuron degeneration; Motor neuron degeneration
Parent terms: is a motor neuron disease
Child terms with annotated genes: amyotrophic lateral sclerosis (244); Congenital Arthrogryposis with Anterior Horn Cell Disease (1)
Evidence codes: ISO sequence orthology

Genes annotated directly (2):
- Kif1a (kinesin family member 1A): ISO from ClinVar PMID:21820098
- Mecp2 (methyl CpG binding protein 2): ISO from ClinVar PMID:32581362

Further genes annotated to more specific terms (243):
Abca7, Actl6b, Adam10, Adarb1, Akt1, Als2, Ang, Anxa11, Aox1, Apoe, Aqp4, Atg5, Atox1, Atxn2, Bad, Bak1, Bax, Bcl2, Bcl2l1, Becn1, Bicd2, Bid, Bnip3l, Bptf, Bsg,
C1h19orf12, C3, C5ar1, C9orf72, Cacna1a, Calb2, Calca, Camk1g, Camta2, Casp1, Cav1, Ccnf, Ccr2, Ccs, Cd40lg, Cd68, Cd7, Cdk5, Cfap410, Chchd10, Chmp2b, Chrna3, Chrna4, Chrnb4, Clip1,
Clu, Cntf, Crebbp, Cst3, Ctsd, Ctsh, Cyld, Dao, Dbr1, Dbx1, Dctn1, Ddx20, Dnajc7, Dnmt3a, Dpp6, Dync1h1, Eif2ak2, Elp3, Epg5, Epo, Erbb4, Ercc6l2, Erlin1, Esrra, Ewsr1,
Fgf6, Fig4, Fmo1, Folh1, Fos, Fus, Gabra1, Gbx2, Gdi1, Gdnf, Gfap, Gjc2, Gle1, Glt8d1, Got1, Gria3, Grn, Gsk3a, Gsk3b, Gsr, Gstp1, Gsx2, Haus7, Hdac4, Hes1,
Hey1, Hmgb1, Hnrnpa1, Hnrnpk, Hrk, Hsf1, Igf1r, Igf2r, Ina, Islr2, Itih4, Itpr2, Jag1, Jagn1, Jak3, Jund, Kcnj10, Kdr, Keap1, Kif1b, Kif3c, Kif5a, Kif5c, Lat, Lcn2,
Ldlr, Lrp12, Lrrk2, Maml1, Map1lc3a, Map3k5, Mapk14, Matr3, Mfn1, Mfn2, Mir206, Mir214, Mir23a, Mir322, Mir455, Mmp1, Mmp2, Mmp9, Mobp, Mstn, Mt1a, Mt2, Mt3, Mthfr, Mtnr1a,
Mtrex, Nefh, Nefl, Nefm, Nek1, Nfe2l2, Nos2, Notch1, Nrf1, Nrg1, Optn, Otog, Pcdha10, Pdgfa, Penk, Pfn1, Pgf, Pla2g4a, Plekhg5, Pnpla6, Pon1, Pon2, Pon3, Ppargc1a, Ppargc1b,
Ppp1r15a, Ppp2r5b, Prph, Psmc4, Ptgs2, Ptprz1, Rara, Runx1, Rxra, Sarm1, Scfd1, Sec61b, Selplg, Serpina3n, Serpinf1, Setx, Shc1, Sigmar1, Sirt1, Six2, Slc11a2, Slc1a2, Slc25a16, Slc31a1, Slc6a1,
Smarca4, Snai1, Sncg, Sod1, Sod2, Spg11, Sptan1, Sptlc1, Sqstm1, Ss18l1, Steap2, Stmn2, Syne1, Syt13, Taf15, Tardbp, Tbk1, Tfam, Tia1, Tiam1, Tle3, Tmsb4x, Tnf, Tnfrsf21, Tp53,
Trpm7, Ttc3, Tuba4a, Txnrd1, Ubb, Ubqln1, Ubqln2, Unc13a, Vapb, Vcp, Vdr, Vegfa, Vim, Vps54, Vrk1, Wnt7a, Xiap, Zfp106
